Ursus thibetanus: curated Gene Ontology annotations
Source: UniProt-GOA
Evidence codes: ISS sequence or structural similarity

T cell differentiation (biological process, GO:0030217)
- LEP (Leptin): involved in, ISS

activation of protein kinase C activity (biological process, GO:1990051)
- LEP: involved in, ISS

bone growth (biological process, GO:0098868)
- LEP: involved in, ISS

cellular response to leptin stimulus (biological process, GO:0044320)
- LEP: involved in, ISS

intestinal absorption (biological process, GO:0050892)
- LEP: involved in, ISS

leptin-mediated signaling pathway (biological process, GO:0033210)
- LEP: involved in, ISS

negative regulation of D-glucose import across plasma membrane (biological process, GO:0046325)
- LEP: involved in, ISS

negative regulation of appetite by leptin-mediated signaling pathway (biological process, GO:0038108)
- LEP: involved in, ISS

negative regulation of autophagy (biological process, GO:0010507)
- LEP: involved in, ISS

phagocytosis (biological process, GO:0006909)
- LEP: involved in, ISS

positive regulation of MAPK cascade (biological process, GO:0043410)
- LEP: involved in, ISS

positive regulation of T cell proliferation (biological process, GO:0042102)
- LEP: involved in, ISS

positive regulation of TOR signaling (biological process, GO:0032008)
- LEP: involved in, ISS

positive regulation of interleukin-12 production (biological process, GO:0032735)
- LEP: involved in, ISS

positive regulation of interleukin-6 production (biological process, GO:0032755)
- LEP: involved in, ISS

positive regulation of interleukin-8 production (biological process, GO:0032757)
- LEP: involved in, ISS

positive regulation of p38MAPK cascade (biological process, GO:1900745)
- LEP: involved in, ISS

positive regulation of phosphatidylinositol 3-kinase/protein kinase B signal transduction (biological process, GO:0051897)
- LEP: involved in, ISS

positive regulation of receptor signaling pathway via JAK-STAT (biological process, GO:0046427)
- LEP: involved in, ISS

positive regulation of tumor necrosis factor production (biological process, GO:0032760)
- LEP: involved in, ISS

prostaglandin secretion (biological process, GO:0032310)
- LEP: involved in, ISS

regulation of angiogenesis (biological process, GO:0045765)
- LEP: involved in, ISS

regulation of bone remodeling (biological process, GO:0046850)
- LEP: involved in, ISS

regulation of brown fat cell differentiation (biological process, GO:0090335)
- LEP: involved in, ISS

regulation of cell cycle (biological process, GO:0051726)
- LEP: involved in, ISS

regulation of cytokine production involved in inflammatory response (biological process, GO:1900015)
- LEP: involved in, ISS

regulation of endothelial cell proliferation (biological process, GO:0001936)
- LEP: involved in, ISS

regulation of natural killer cell activation (biological process, GO:0032814)
- LEP: involved in, ISS

regulation of natural killer cell mediated cytotoxicity (biological process, GO:0042269)
- LEP: involved in, ISS

regulation of natural killer cell proliferation (biological process, GO:0032817)
- LEP: involved in, ISS

regulation of nitric-oxide synthase activity (biological process, GO:0050999)
- LEP: involved in, ISS

response to insulin (biological process, GO:0032868)
- LEP: involved in, ISS

sexual reproduction (biological process, GO:0019953)
- LEP: involved in, ISS

extracellular region (cellular component, GO:0005576)
- BDNF (Neurotrophic factor BDNF precursor form): located in, ISS
- LEP: located in, ISS

mitochondrial inner membrane (cellular component, GO:0005743)
- MT-CYB (Cytochrome b): located in, ISS
